Organism: Homo sapiens
Source: Enrichr library Rare Diseases AutoRIF Gene Lists
Set type: genes associated with a disease
Resource: https://amp.pharm.mssm.edu/geneshot/

Genes (109):
- CD86 (CD86 molecule)
- IL21 (interleukin 21)
- CD4 (CD4 molecule)
- CCR2 (C-C motif chemokine receptor 2)
- CD247 (CD247 molecule)
- REL (REL proto-oncogene, NF-kB subunit)
- CD80 (CD80 molecule)
- STAT3 (signal transducer and activator of transcription 3)
- CCR5 (C-C motif chemokine receptor 5)
- CASP3 (caspase 3)
- CXCL10 (C-X-C motif chemokine ligand 10)
- ICAM1 (intercellular adhesion molecule 1)
- MYD88 (MYD88 innate immune signal transduction adaptor)
- CD40 (CD40 molecule)
- IL2RG (interleukin 2 receptor subunit gamma)
- IL2 (interleukin 2)
- AHR (aryl hydrocarbon receptor)
- IL15 (interleukin 15)
- IL21R (interleukin 21 receptor)
- IL17C (interleukin 17C)
- CXCR3 (C-X-C motif chemokine receptor 3)
- CD44 (CD44 molecule (IN blood group))
- CD19 (CD19 molecule)
- MSH2 (mutS homolog 2)
- FOXP3 (forkhead box P3)
- LCK (LCK proto-oncogene, Src family tyrosine kinase)
- RELA (RELA proto-oncogene, NF-kB subunit)
- CCL3 (C-C motif chemokine ligand 3)
- STAT1 (signal transducer and activator of transcription 1)
- CD274 (CD274 molecule)
- SMAD7 (SMAD family member 7)
- PRKCQ (protein kinase C theta)
- CD79A (CD79a molecule)
- CD38 (CD38 molecule)
- ICOS (inducible T cell costimulator)
- IKBKB (inhibitor of nuclear factor kappa B kinase subunit beta)
- CD7 (CD7 molecule)
- CD22 (CD22 molecule)
- GATA3 (GATA binding protein 3)
- TLR4 (toll like receptor 4)
- TNF (tumor necrosis factor)
- CCL5 (C-C motif chemokine ligand 5)
- CD68 (CD68 molecule)
- SRC (SRC proto-oncogene, non-receptor tyrosine kinase)
- CASP8 (caspase 8)
- CA2 (carbonic anhydrase 2)
- NOS2 (nitric oxide synthase 2)
- PDCD1 (programmed cell death 1)
- JAK3 (Janus kinase 3)
- FAS (Fas cell surface death receptor)
- C3 (complement C3)
- MTOR (mechanistic target of rapamycin kinase)
- VAV1 (vav guanine nucleotide exchange factor 1)
- APOE (apolipoprotein E)
- CD55 (CD55 molecule (Cromer blood group))
- CD3E (CD3 epsilon subunit of T-cell receptor complex)
- IL2RA (interleukin 2 receptor subunit alpha)
- IL13 (interleukin 13)
- TBX21 (T-box transcription factor 21)
- BAX (BCL2 associated X, apoptosis regulator)
- CD34 (CD34 molecule)
- TEC (tec protein tyrosine kinase)
- MOG (myelin oligodendrocyte glycoprotein)
- ARHGEF1 (Rho guanine nucleotide exchange factor 1)
- CCL2 (C-C motif chemokine ligand 2)
- PTEN (phosphatase and tensin homolog)
- CXCL9 (C-X-C motif chemokine ligand 9)
- CD1D (CD1d molecule)
- TG (thyroglobulin)
- CFTR (CF transmembrane conductance regulator)
- SMAD3 (SMAD family member 3)
- CCR7 (C-C motif chemokine receptor 7)
- CD5 (CD5 molecule)
- CD2 (CD2 molecule)
- KY (kyphoscoliosis peptidase)
- REN (renin)
- APC (APC regulator of Wnt signaling pathway)
- MLH1 (mutL homolog 1)
- BCR (BCR activator of RhoGEF and GTPase)
- FASLG (Fas ligand)
- CD69 (CD69 molecule)
- FYN (FYN proto-oncogene, Src family tyrosine kinase)
- TGFB1 (transforming growth factor beta 1)
- CD27 (CD27 molecule)
- CCR6 (C-C motif chemokine receptor 6)
- RAG2 (recombination activating 2)
- CD28 (CD28 molecule)
- IL4 (interleukin 4)
- IL17A (interleukin 17A)
- CCR4 (C-C motif chemokine receptor 4)
- SYK (spleen associated tyrosine kinase)
- LDLR (low density lipoprotein receptor)
- GPI (glucose-6-phosphate isomerase)
- CCL21 (C-C motif chemokine ligand 21)
- KIT (KIT proto-oncogene, receptor tyrosine kinase)
- RAG1 (recombination activating 1)
- ZAP70 (zeta chain of T cell receptor associated protein kinase 70)
- CTLA4 (cytotoxic T-lymphocyte associated protein 4)
- IL10 (interleukin 10)
- IL18 (interleukin 18)
- PCNA (proliferating cell nuclear antigen)
- STAT6 (signal transducer and activator of transcription 6)
- BCL2L1 (BCL2 like 1)
- LAT (linker for activation of T cells)
- CXCR4 (C-X-C motif chemokine receptor 4)
- CD14 (CD14 molecule)
- APCS (amyloid P component, serum)
- STAT4 (signal transducer and activator of transcription 4)
- ADA (adenosine deaminase)

Set: CD3 deficiency
